Organism: Homo sapiens
Source: Enrichr library Rummagene signatures
Set type: gene sets mined from supplementary tables of open-access papers
Resource: https://rummagene.com/

Labelled down (33):
ADSS1, AFF3, CAMK1D, CCDC3, CDH11, CELF2, CEMIP, COL27A1, COL8A1, EDNRB, FOXA2, GAL, GJA1, GPC6, HAS2, IGDCC4, INHBB, IRX5, KHDRBS3, LOX, NAV2, NNMT, PABPC4L, PCLO, PRR5L,
PXDN, SATB1, SLAIN1, SLC22A3, SLC38A4, SOX4, TMEM71, ZNF804A

Set: PMC6145927-41467 2018 5729 MOESM6 ESM.xlsx-TF Activity Genesets-Chu GATA3 DN
Study: PMC6145927
